negative regulation of eating behavior
Macaca mulatta, Gene Ontology annotations

Any process that stops, prevents or reduces the frequency, rate or extent of eating behavior.

Identifier: GO:1903999
Synonyms: down regulation of eating behavior; down regulation of eating behaviour; down-regulation of eating behavior; down-regulation of eating behaviour; downregulation of eating behavior; downregulation of eating behaviour
Parent terms: is a regulation of eating behavior; is a negative regulation of feeding behavior
Regulates: negatively regulates eating behavior
Aspect: biological process
Evidence codes: IEA electronic annotation

Genes annotated directly (1):
- NPY2R (neuropeptide Y receptor Y2): involved in, IEA
